mosaic variegated aneuploidy syndrome
Homo sapiens, Rat Genome Database disease ontology annotations

A syndrome that is characterized by cell mosaicism where at least one-quarter of cells have an abnormal number of chromosomes.

Identifier: DOID:0080688
Synonyms: mosaic variegated aneuplody microcephaly syndrome; mosaic variegated aneuploidy syndromes; Warburton-Anyane-Yeboa Syndrome
Parent terms: is a chromosomal disease; is a intellectual disability; is a microcephaly; is a syndrome
Child terms with annotated genes: mosaic variegated aneuploidy syndrome 4 (1); mosaic variegated aneuploidy syndrome 7 with inflammation and tumor predisposition (1); mosaic variegated aneuploidy syndrome 1 (2); mosaic variegated aneuploidy syndrome 2 (1); mosaic variegated aneuploidy syndrome 3 (1); Atelis syndrome 2 (1); Atelis syndrome 1 (1)
Evidence codes: EXP inferred from experiment; IAGP association of genotype and phenotype

Genes annotated directly (3):
- BUB1B (BUB1 mitotic checkpoint serine/threonine kinase B): EXP from CTD PMID:15475955; IAGP from ClinVar; IAGP from ClinVar PMID:17576681; 3 more
- CEP57 (centrosomal protein 57): EXP from CTD PMID:21552266; IAGP from ClinVar
- TRIP13 (thyroid hormone receptor interactor 13): EXP from CTD PMID:28553959

Further genes annotated to more specific terms (4):
CENATAC, SMC5, MAD1L1, SLF2
